Organism: Homo sapiens
Source: Probes & Drugs

Targets (9):
- ROCK2 (Rho associated coiled-coil containing protein kinase 2): biochemical pActivity 5.2
- IRAK4 (interleukin 1 receptor associated kinase 4): biochemical pActivity 5.2
- CDK2 (cyclin dependent kinase 2): biochemical pActivity 5.7
- HIPK2 (homeodomain interacting protein kinase 2): biochemical pActivity 5.8
- MAP4K4 (mitogen-activated protein kinase kinase kinase kinase 4): biochemical pActivity 7.0
- CLK4 (CDC like kinase 4): biochemical pActivity 8.0
- GSK3B (glycogen synthase kinase 3 beta): biochemical pActivity 6.1
- CDC7 (cell division cycle 7): biochemical pActivity 6.86
- MAPKAPK2 (MAPK activated protein kinase 2): biochemical pActivity 6.22

Compound: PD119874
